Transcription factor: MTF2 (metal response element binding transcription factor 2)
Species: Homo sapiens
Database: ChEA3, GTEx co-expression library
Content: the 300 genes whose expression follows the factor's most closely across GTEx samples

Co-expressed genes (300):
S100PBP, ZGRF1, CEP57, CHTF18, ZNF318, KNTC1, CTDSPL2, CNOT9, FANCD2, ATAD5, IQCB1, MSH5, ZNF451, ZNF736, NUP58, HAUS5, CEP152, TCERG1, SASS6, HELLS, HNRNPA3, ZNF100, CEP72, TMEM277P, ZMYM2,
BTN2A2, NPAT, SUZ12, EED, CDC7, TDP1, ZNF738, CLEC2D, MBTD1, PAN3, ZNF525, GLCCI1, CNTRL, HNRNPA2B1, LIG1, BAZ2A, SEMA7A, POLG2, E2F5, BUB1, DONSON, CEP295, BEND4, EZH2, THOC1,
RAD54L, BRAF, FIRRM, FAM76B, EDRF1, DCP2, ZNF506, RTTN, NUP210, RAPGEF6, HMGB2, PASK, NASP, FANCI, USP48, ZNF207, ZNF789, FBXO43, RSRC2, CENPH, TCF3, INTS6L, FANCA, DTL, VRK1,
CCDC138, ORC6, SFI1, WDR33, BUB1B, G2E3, POC5, ZBTB32, OGA, NFYA, TOPBP1, RBM26, EME1, ZNF709, ZBTB25, SUSD3, ASF1B, P2RY10, THAP9-AS1, GINS1, NSD2, CD48, ARID4B, MPHOSPH9, HERC5,
EXOSC9, INTS2, CEP43, UBA6, GPBP1, ZNF518A, NCAPH, ZNF292, HNRNPL, SENP5, SEPTIN6, SETD5, GPR55, DBF4, EHMT1, BTLA, DLGAP4-AS1, DNMT1, HAUS3, DEPDC1B, ORC2, PAXBP1, FANCG, UBR5, SNAPC4,
PLK4, LINC00158, STAP1, BRWD3, IQCC, CSTF3-DT, TEX9, VASH2, CMTR1, TRAIP, MCM2, RFWD3, ZNF675, ATXN2L, TENT2, SFPQ, TPP2, TLK1, RORA-AS1, RBBP4, SLAMF7, MCOLN2, CDCA3, SUGP2, U2SURP,
IKZF3, USP49, SLF1, CSTF3, CDCA5, UBXN7, SMG7, HPS4, PRPF38A, LMBR1L, LINC01056, PRRC2C, APOBEC3G, SRRM1, CEP78, POLD1, NFKBIE, TNFRSF13B, ZCCHC8, LY75, IL4I1, STRADA, SINHCAF, WDR54, NKTR,
POU2AF1, CDC42SE2, ZYG11A, TASOR, ZNF43, MMS22L, ILF3, PAX5, IRF4, LINC01215, PABPN1, GPR174, SPATS2, HMGN1, RBM12B, WDFY4, FLVCR1, GOLGA8A, ADAR, CLECL1, HASPIN, CLEC17A, MTFR2, SART3, ZMYM6,
SPAG5, PMS2CL, ARID3B, CDCA8, NUF2, TLR10, POLR1HASP, CPSF6, ANKRD36, CD70, CEPT1, RRAGA, LINC00996, ZNF267, CYTH1, SLAMF1, RASA2, HAUS6, CELF1, CCNT2, SMCHD1, CDC25A, KIF15, MYBL2, CEP192,
ATAD2B, SETX, PRIM1, PHF8, C4orf46, LINC02539, RUMY4, EXOSC8, PTPRVP, TTC41P, ZUP1, KNL1, XRCC3, TMPO, METTL3, IL21R, BPTF, CCDC18, RBM5, TMPO-AS1, KDM2B, TBC1D32, SPN, MTMR4, ARID2,
FUS, BFSP2, TRIM33, LPXN, DCAF15, DDHD1, RNF138, CEP131, RBM25, LINC01685, PRPSAP2, SNRNP200, CD80, NEMP1, CNTROB, SLX4, CEP95, FUBP1, HLA-DQA1, POU2F2, TNFRSF13C, LACTB2-AS1, UTP18, TNRC6B, NR6A1,
ZNF236, RAD18, IRAG2, RAD51, POU2F1, LRRC37B, PHF6, PLCG2, DBF4B, STK4, TGIF2, SERPINB9, RASA1, CKS2, SETDB2, GINS2, ORC1, GCSAM, TNF, RMI2, HNRNPH1, OTUD3, ZCCHC7, PHIP, GPCPD1
